microRNA set: Chordoma
Species: Homo sapiens
Database: miEAA, MNDR precursor

microRNAs (541):
hsa-mir-615, hsa-mir-152, hsa-mir-3186, hsa-mir-1183, hsa-mir-298, hsa-mir-99b, hsa-mir-519c, hsa-mir-148a, hsa-mir-641, hsa-mir-518c, hsa-mir-1227, hsa-mir-320c-1, hsa-mir-483, hsa-mir-557, hsa-mir-1290, hsa-mir-584, hsa-mir-502, hsa-mir-100, hsa-mir-1258, hsa-mir-378c, hsa-mir-199a-2, hsa-mir-222, hsa-mir-371a, hsa-mir-103a-2, hsa-mir-3185,
hsa-mir-582, hsa-mir-7-3, hsa-mir-203a, hsa-mir-217, hsa-mir-603, hsa-let-7e, hsa-mir-451b, hsa-mir-3163, hsa-mir-1286, hsa-mir-1471, hsa-mir-519a-2, hsa-mir-600, hsa-mir-520f, hsa-mir-214, hsa-mir-492, hsa-mir-449c, hsa-mir-33a, hsa-mir-1224, hsa-mir-19b-1, hsa-mir-323b, hsa-mir-1184-1, hsa-mir-362, hsa-mir-1233-2, hsa-mir-30c-1, hsa-mir-425,
hsa-mir-302e, hsa-mir-519b, hsa-mir-320b-1, hsa-mir-523, hsa-mir-632, hsa-mir-370, hsa-mir-548d-2, hsa-mir-125b-2, hsa-mir-30b, hsa-mir-1305, hsa-mir-32, hsa-mir-210, hsa-mir-455, hsa-mir-376b, hsa-mir-432, hsa-mir-3148, hsa-mir-125b-1, hsa-mir-181b-1, hsa-mir-1233-1, hsa-mir-500a, hsa-mir-485, hsa-mir-105-2, hsa-mir-28, hsa-mir-194-1, hsa-mir-302c,
hsa-mir-503, hsa-mir-664a, hsa-mir-181c, hsa-mir-564, hsa-mir-133b, hsa-mir-1287, hsa-mir-1249, hsa-mir-21, hsa-mir-34a, hsa-mir-570, hsa-mir-1302-1, hsa-mir-381, hsa-mir-521-1, hsa-mir-208b, hsa-mir-129-1, hsa-mir-646, hsa-mir-133a-2, hsa-mir-10a, hsa-mir-1228, hsa-mir-513b, hsa-mir-654, hsa-mir-30c-2, hsa-mir-421, hsa-mir-633, hsa-mir-769,
hsa-mir-487b, hsa-mir-24-2, hsa-mir-7-2, hsa-mir-1179, hsa-mir-1915, hsa-mir-718, hsa-mir-155, hsa-mir-518e, hsa-mir-636, hsa-mir-617, hsa-mir-92a-2, hsa-mir-410, hsa-mir-7-1, hsa-mir-188, hsa-mir-135a-1, hsa-mir-135a-2, hsa-mir-126, hsa-mir-105-1, hsa-mir-297, hsa-mir-1245a, hsa-mir-516b-2, hsa-mir-29b-2, hsa-mir-27b, hsa-mir-26b, hsa-mir-657,
hsa-mir-567, hsa-let-7b, hsa-mir-544a, hsa-mir-1245b, hsa-mir-378b, hsa-mir-640, hsa-mir-521-2, hsa-mir-96, hsa-mir-1273c, hsa-mir-103b-2, hsa-mir-449b, hsa-mir-548c, hsa-mir-106b, hsa-mir-22, hsa-let-7a-1, hsa-mir-527, hsa-mir-1-1, hsa-mir-186, hsa-mir-92b, hsa-mir-182, hsa-mir-1908, hsa-mir-1285-2, hsa-mir-509-3, hsa-mir-215, hsa-mir-150,
hsa-mir-498, hsa-mir-1827, hsa-mir-372, hsa-mir-18b, hsa-mir-2861, hsa-mir-19a, hsa-mir-591, hsa-mir-320d-2, hsa-mir-365a, hsa-mir-300, hsa-mir-101-2, hsa-mir-624, hsa-mir-23a, hsa-mir-662, hsa-mir-539, hsa-mir-518a-1, hsa-mir-376a-1, hsa-mir-577, hsa-mir-142, hsa-mir-589, hsa-mir-499b, hsa-mir-378h, hsa-mir-2355, hsa-mir-885, hsa-mir-550b-1,
hsa-mir-524, hsa-mir-520a, hsa-mir-450b, hsa-mir-548d-1, hsa-mir-513a-1, hsa-mir-205, hsa-mir-522, hsa-mir-146b, hsa-mir-671, hsa-mir-378e, hsa-mir-489, hsa-mir-1299, hsa-mir-941-3, hsa-mir-181a-2, hsa-mir-125a, hsa-mir-627, hsa-mir-509-1, hsa-mir-429, hsa-mir-378a, hsa-mir-520c, hsa-mir-185, hsa-mir-661, hsa-mir-148b, hsa-mir-550a-3, hsa-mir-1-2,
hsa-mir-9-2, hsa-mir-532, hsa-mir-423, hsa-mir-302a, hsa-mir-542, hsa-mir-379, hsa-mir-520b, hsa-mir-675, hsa-mir-103a-1, hsa-mir-141, hsa-mir-513c, hsa-mir-3179-1, hsa-mir-218-2, hsa-mir-92a-1, hsa-mir-1302-7, hsa-mir-409, hsa-mir-605, hsa-mir-598, hsa-mir-590, hsa-mir-767, hsa-mir-34c, hsa-mir-1285-1, hsa-mir-1297, hsa-mir-520h, hsa-mir-944,
hsa-mir-935, hsa-mir-544b, hsa-mir-1234, hsa-mir-191, hsa-mir-758, hsa-mir-663b, hsa-mir-595, hsa-mir-509-2, hsa-mir-199a-1, hsa-mir-933, hsa-mir-302d, hsa-mir-128-1, hsa-mir-345, hsa-mir-517a, hsa-mir-29c, hsa-mir-302f, hsa-mir-29a, hsa-mir-376c, hsa-mir-374b, hsa-mir-145, hsa-mir-520e, hsa-mir-181a-1, hsa-mir-486-1, hsa-mir-1301, hsa-mir-193b,
hsa-mir-1256, hsa-mir-411, hsa-mir-659, hsa-mir-4257, hsa-mir-378f, hsa-mir-550a-2, hsa-mir-154, hsa-mir-122, hsa-mir-20b, hsa-mir-320d-1, hsa-mir-766, hsa-mir-320a, hsa-mir-655, hsa-mir-625, hsa-mir-518f, hsa-mir-510, hsa-mir-363, hsa-mir-3151, hsa-mir-2110, hsa-mir-495, hsa-mir-1275, hsa-mir-1236, hsa-mir-10b, hsa-mir-3179-2, hsa-mir-500b,
hsa-let-7i, hsa-let-7d, hsa-mir-20a, hsa-mir-938, hsa-mir-514a-3, hsa-mir-26a-1, hsa-mir-15b, hsa-mir-134, hsa-mir-329-2, hsa-mir-621, hsa-mir-378d-1, hsa-mir-24-1, hsa-mir-450a-1, hsa-mir-181b-2, hsa-mir-329-1, hsa-mir-146a, hsa-mir-369, hsa-mir-1293, hsa-mir-619, hsa-mir-648, hsa-mir-190a, hsa-mir-378i, hsa-mir-431, hsa-mir-637, hsa-mir-221,
hsa-mir-194-2, hsa-mir-490, hsa-mir-941-1, hsa-mir-1302-5, hsa-mir-377, hsa-mir-1323, hsa-mir-548a-3, hsa-mir-548b, hsa-mir-628, hsa-mir-147a, hsa-mir-16-1, hsa-mir-95, hsa-mir-33b, hsa-mir-197, hsa-mir-512-1, hsa-mir-325, hsa-mir-451a, hsa-mir-211, hsa-mir-1322, hsa-mir-320c-2, hsa-mir-30d, hsa-mir-340, hsa-mir-526b, hsa-mir-328, hsa-mir-139,
hsa-mir-608, hsa-mir-1303, hsa-mir-4306, hsa-mir-512-2, hsa-mir-376a-2, hsa-mir-642a, hsa-mir-630, hsa-mir-433, hsa-mir-1246, hsa-mir-130a, hsa-mir-507, hsa-mir-301b, hsa-mir-383, hsa-mir-1207, hsa-mir-1302-8, hsa-mir-942, hsa-mir-575, hsa-mir-193a, hsa-mir-873, hsa-let-7a-2, hsa-mir-450a-2, hsa-mir-629, hsa-mir-711, hsa-mir-128-2, hsa-let-7c,
hsa-mir-941-4, hsa-mir-519e, hsa-mir-548a-2, hsa-mir-223, hsa-mir-571, hsa-mir-1302-6, hsa-mir-504, hsa-mir-124-2, hsa-let-7a-3, hsa-mir-1266, hsa-mir-218-1, hsa-mir-516b-1, hsa-mir-506, hsa-mir-1180, hsa-mir-424, hsa-mir-301a, hsa-mir-515-2, hsa-mir-3196, hsa-mir-93, hsa-mir-525, hsa-mir-31, hsa-mir-593, hsa-let-7f-2, hsa-mir-550a-1, hsa-mir-497,
hsa-mir-642b, hsa-mir-1247, hsa-mir-200a, hsa-mir-16-2, hsa-mir-518b, hsa-mir-513a-2, hsa-mir-514a-1, hsa-mir-612, hsa-mir-596, hsa-mir-130b, hsa-mir-422a, hsa-mir-519a-1, hsa-mir-516a-1, hsa-mir-488, hsa-mir-153-1, hsa-mir-27a, hsa-mir-202, hsa-mir-378g, hsa-mir-339, hsa-mir-491, hsa-mir-1296, hsa-mir-18a, hsa-let-7f-1, hsa-mir-34b, hsa-mir-493,
hsa-mir-650, hsa-mir-611, hsa-mir-135b, hsa-mir-296, hsa-mir-149, hsa-mir-374a, hsa-mir-342, hsa-mir-382, hsa-mir-501, hsa-mir-183, hsa-mir-373, hsa-mir-323a, hsa-mir-29b-1, hsa-mir-592, hsa-mir-132, hsa-mir-9-3, hsa-mir-499a, hsa-mir-320b-2, hsa-let-7g, hsa-mir-3940, hsa-mir-216a, hsa-mir-143, hsa-mir-151a, hsa-mir-103b-1, hsa-mir-147b,
hsa-mir-622, hsa-mir-526a-1, hsa-mir-326, hsa-mir-1302-4, hsa-mir-647, hsa-mir-515-1, hsa-mir-151b, hsa-mir-204, hsa-mir-1972-1, hsa-mir-1909, hsa-mir-338, hsa-mir-190b, hsa-mir-331, hsa-mir-196a-1, hsa-mir-15a, hsa-mir-136, hsa-mir-452, hsa-mir-99a, hsa-mir-129-2, hsa-mir-569, hsa-mir-124-1, hsa-mir-658, hsa-mir-192, hsa-mir-138-1, hsa-mir-487a,
hsa-mir-9-1, hsa-mir-517c, hsa-mir-181d, hsa-mir-375, hsa-mir-663a, hsa-mir-616, hsa-mir-614, hsa-mir-652, hsa-mir-551a, hsa-mir-548a-1, hsa-mir-1302-3, hsa-mir-552, hsa-mir-708, hsa-mir-196b, hsa-mir-200b, hsa-mir-874, hsa-mir-30a, hsa-mir-519d, hsa-mir-660, hsa-mir-187, hsa-mir-337, hsa-mir-505, hsa-mir-583, hsa-mir-3130-1, hsa-mir-330,
hsa-mir-765, hsa-mir-335, hsa-mir-384, hsa-mir-30e, hsa-mir-365b, hsa-mir-195, hsa-mir-516a-2, hsa-mir-140, hsa-mir-138-2, hsa-mir-511, hsa-mir-198, hsa-mir-561, hsa-mir-484, hsa-mir-199b, hsa-mir-196a-2, hsa-mir-153-2, hsa-mir-378d-2, hsa-mir-550b-2, hsa-mir-1181, hsa-mir-106a, hsa-mir-127, hsa-mir-3179-3, hsa-mir-635, hsa-mir-601, hsa-mir-744,
hsa-mir-200c, hsa-mir-449a, hsa-mir-302b, hsa-mir-324, hsa-mir-520d, hsa-mir-212, hsa-mir-1302-2, hsa-mir-224, hsa-mir-144, hsa-mir-922, hsa-mir-17, hsa-mir-361, hsa-mir-545, hsa-mir-508, hsa-mir-208a, hsa-mir-1229, hsa-mir-25, hsa-mir-520g, hsa-mir-574, hsa-mir-514a-2, hsa-mir-448, hsa-mir-518a-2, hsa-mir-23b, hsa-mir-526a-2, hsa-mir-101-1,
hsa-mir-1271, hsa-mir-98, hsa-mir-133a-1, hsa-mir-454, hsa-mir-19b-2, hsa-mir-3130-2, hsa-mir-367, hsa-mir-1260a, hsa-mir-216b, hsa-mir-668, hsa-mir-124-3, hsa-mir-299, hsa-mir-494, hsa-mir-610, hsa-mir-26a-2, hsa-mir-599
